SIN3A
Homo sapiens, Harmonizome dataset Pathway Commons Protein-Protein Interactions

SIN3 transcription regulator family member A. The protein encoded by this gene is a transcriptional regulatory protein. It contains paired amphipathic helix (PAH) domains, which are important for protein-protein interactions and may mediate repression by the Mad-Max complex. [provided by RefSeq, Jul 2008] (NCBI Entrez Gene Database, 25942)

Link: http://www.ncbi.nlm.nih.gov/gene/25942
Set type: interacting protein
Association: protein-protein associations from low-throughput or high-throughput protein-protein interaction data
Measurement: association by data aggregation

Genes (1195):
MXI1, NUP93, PSMD13, CABIN1, ATF7, ACTR3, SPRR1B, UBL4A, TLN2, PCNA, ZBTB7A, SMN2, WDR5, HDAC1, TEX10, NACC1, HR, PRDX2, RBM7, SCYL2, HNRNPU, UBE2L3, TGIF1, RPL31, ARID5B,
SPI1, PCBP1, CLINT1, TPM1, HBS1L, PRPF6, CWC15, PLK1, SHC1, NSUN5, MYH10, JUP, THADA, MOGS, RPS6KA4, SSUH2, AP3D1, EIF2B4, PIK3R4, ARID1A, NPM1, HDAC2, EIF4A2, MAGEE2, RPL13,
TRAF3IP3, ZNF827, ABCF3, MBD3, UBE2S, MRPS2, RPL23, PFDN5, ACADM, NPEPPS, SMTN, PLAA, RPS4X, SUDS3, ZNF687, PSMD1, CCT2, USP39, HNRNPK, AR, BRD8, SF1, KRI1, ACAA1, RBM10,
SETX, OPA1, ANXA11, RNF130, YWHAE, CTBP1, ECT2, HDAC4, DDX42, ETF1, COPA, CFL1, ACTR1A, H2AC7, RPL18, TAL1, SFPQ, GSPT1, DDX19B, CLASP1, CUL3, GTF2I, TBL1XR1, SAP30, SETD1A,
AP1B1, EXOSC10, IFIT1, USP10, FUS, SPEN, RPL32, CWC27, RTCB, TRMT61A, KLF16, VCL, CHEK1, ARF1, MRPS15, USP24, PDAP1, FANCD2, OGT, SNRNP40, TP53, AFG2A, ARHGAP35, WNT16, MIER1,
PRKDC, PTBP1, B2M, CHAMP1, H2BC17, PFDN6, PGM2, CDKN2A, COPG2, KIF11, IRF5, CD8A, ISG15, TUBB1, SMARCB1, WDR18, HSPA6, HNF1A, H3-3A, DRG1, PHF21A, MYL6, PPFIA1, BICD1, TRRAP,
AKAP8, RPL7A, CNDP2, RPS7, DYNC1LI2, TUBA1C, SCRIB, ARHGAP1, MYO15B, PLOD1, TAF15, MBD3L1, CDK2AP2, H3C2, PYGB, NIBAN2, NR0B2, XRCC6, ELAVL1, GTF3C1, INTS1, NCAPH, TUBA4A, DHX30, SUMO2,
OXSR1, AP2A1, CNOT1, DTD1, HDHD5, MTHFD1, EIF4ENIF1, HYOU1, RBBP7, TOGARAM1, MKX, EPHB6, LPAR4, HNRNPC, STAB1, ERCC1, YWHAZ, CPSF2, XRN2, GNL2, DEK, HSPB1, RBM4, PCNT, H1-2,
CPSF7, PRPH, CLCF1, PELO, PFN2, RRP12, PAK4, PUM1, ESR2, BTAF1, OSBPL1A, POLR3E, RFX5, KIF21A, TNPO2, EIF3B, PPP1CA, DNMT3B, NCAPD2, TRERF1, ZC3HC1, CARD10, G6PD, CDC20, RNF4,
HEY2, NBN, NR2C1, SMO, CHD8, HSPA1B, SMC3, PRPF19, GLI3, DDB1, KPNB1, POLR1A, ANAPC2, KIF13B, HSF4, SART1, KHDRBS1, MACF1, ACTL6A, UPF1, NSF, EZR, NUP107, GOLGA4, TMED10,
DLGAP4, ORC3, WIZ, CSTF3, IPO7, MIER2, IGBP1, VCP, EXOC4, H2BC9, SMARCA1, CCT5, PHF12, U2AF1, KIF2C, H2AC6, RPS27L, PRRC2C, PTCD3, MTA3, RAB1A, INTS12, BCAS2, BCL6B, LBR,
SNX12, STK24, NME1, ZBTB4, SNX2, SUPT16H, ELF1, ZNF638, HSP90AA1, ZMYM2, THOC6, COPB2, RFC3, PKN2, COPS5, CAND1, NARS1, PRDX6, ANLN, UBA5, USP7, VIM, RAB10, MRPS5, MSH2,
RIF1, DDX39B, MAP7, RFC2, PHB1, FAM120A, RANBP2, H2BC7, COPS2, SIN3B, U2SURP, CNOT3, RAB7A, DYNC1H1, GPI, SCN1A, PTBP2, NIPBL, HSP90AB1, DOCK5, CBFA2T2, RPS24, SPTLC2, MYB, CACNA1A,
CHM, ABAT, RCOR3, MXD1, NRG1, HADHB, RELA, HEBP2, CPSF6, PSMC4, LRRC40, GARS1, EIF5B, SMCHD1, PLPP3, TRAP1, RACK1, LMO7, SENP3, TET3, FIP1L1, RBMX, SINHCAF, VDR, VPS33B,
PPP2R2D, ITPK1, HEATR4, DDX3X, RBM14, AHNAK, ARCN1, RBM39, SETDB1, RPS13, ETV6, SAE1, BCL6, PRPF3, RPL13AP3, PUS1, WNK4, HP1BP3, THAP11, RACGAP1, RAD18, ZNF443, NOTCH2, SCAF8, RPS2,
MRPS31, TUBB3, H2BC21, SRRM1, MAPK8IP3, APEX1, HELZ2, CDC5L, XRCC4, DDX47, RCOR1, NUDC, NHERF2, SRSF1, RPL3L, ANAPC7, TUBB4B, MTA2, H2BC12L, CAD, DDX6, ZNF521, SAP18, UMPS, PKLR,
ZC3HAV1, MSH6, TNRC18, PWWP2A, TARDBP, CCT7, RPL22, H2BC1, GOT1, ZNFX1, DIDO1, SND1, CLTCL1, EIF4A1, PKP3, DDX50, FLNB, RLIM, CYP4V2, INTS6, NF1, PARVB, EEF1A1, CHD3, SFI1,
SUFU, ADNP, SF3A3, RPS16, UPF2, POLR3D, WRN, SEC22B, PRDX1, FTSJ3, PFDN2, TUBG1, SEM1, H4C6, H2AC4, RBM25, BCL3, DHX9, RAD50, HNRNPF, CTCF, BRMS1, NCOA3, ADD1, ARPC4,
PTBP3, KDM2A, RERE, UGDH, IPO5, MYBBP1A, ZNF592, KDM1A, SHMT2, KRT8, MNT, HSPH1, SRP68, RNF169, KANSL1, CLASP2, ARID4B, HNRNPA1, WDR35, CLTC, ZBTB16, XPO1, EHMT1, BRCA1, PSMC5,
ESR1, ANP32A, WRNIP1, DACH1, GATAD2A, TRIM28, SAP25, SEPTIN9, KLF13, CLIC1, XPO5, PSMC2, RPS9, RPL23A, MAP2K4, TOPORS, SSRP1, CSNK2B, EIF2S3, RPS10, MORF4L2, MRE11, TTLL12, MCM4, ERCC5,
EEF1G, HAUS7, EIF3I, RPL36AL, TBL3, TUBGCP2, BRD4, ILF2, RPS14, TET1, SLC7A6, PABPC1L, TIAL1, ZNF217, SSBP1, BRD7, IDH2, TXN, TCP1, NUDT21, DROSHA, DEPDC7, HELLS, POLR2C, TRMT1L,
KDM5A, RPS6KB2, FMR1, RFX1, U2AF2, RPLP1, IKZF1, ACTC1, PFKL, GTF3C4, RBL1, HINT1, ERCC6L, EXOC7, BRD2, SNRPD3, GTF3C2, BBX, UNC45A, YBX1, NHERF1, ABCF1, LRWD1, FASN, IKZF2,
SNAPC4, RPS25, LIMS1, CNOT10, VPS36, E2F3, MATR3, CCT6A, SMAD2, P4HB, NFKB2, EWSR1, PRPF8, ELP1, EHMT2, NDC80, RB1, TAF6, TUBB2A, GCN1, UBA2, FEN1, LIN37, HDAC7, HBP1,
ELF2, LPAR2, CTTN, THAP1, SARS1, SIPA1L2, RPLP0, DNM2, FERMT2, SEC23A, GANAB, TRUB1, RFC1, RBMXL2, H2BC12, HMG20B, PBRM1, YY1, EMSY, TUBGCP4, TPX2, HTT, SMARCA4, UCHL5, KDM2B,
HDAC5, RXRB, FLG, MED13, FIS1, NKX2-2, VPS45, RPF2, OLA1, AARS1, MCM3, KPNA6, LIN54, SYNCRIP, PSMD11, CDK4, CCT8, HADHA, NUP155, MDH2, EMD, HTR4, PCBP2, ZMYND8, MBD4,
ANAPC5, VPS51, SEPTIN11, PSMA7, CWC22, ANAPC1, RUVBL2, H2AC14, HTATSF1, MTMR6, ACTN1, PLCB3, CSE1L, DCPH1, H2AZ1, PABPC1, ANP32B, GTPBP4, BEND3, FERMT1, RBBP5, NOP56, GIGYF1, SMC4, INTS3,
RBM43, SMC2, TRIM21, KPNA3, ECPAS, ING2, GPS2, MAD1L1, BUB3, PRP4K, ACO2, ACLY, GEMIN6, SYT1, KLF11, POLR1C, TAF5L, HNRNPM, TXNDC5, LDHA, POLR2B, HSPA8, CNOT12, E2F5, CDK5,
TKT, NFKB1, MED17, NAP1L1, NR4A2, SLC3A2, TSR1, TMX1, LYAR, PELP1, PSMC6, INTS8, POU2F3, STAG2, ARGLU1, EIF2D, PSMC3, SPTBN1, RREB1, YBX3, TWF1, ZC3H11A, CHD1L, NUF2, NSD2,
TSG101, ATP5F1B, CDK2, TUBA1B, SOX2, ROCK2, SSR1, RPS3, RPL7, ENAH, RPL24, DHX29, TAGLN2, MED12L, NONO, GNB3, REST, CS, HSPA5, PDLIM5, TFDP1, RBL2, HSPA9, SF3B1, NEDD8,
HIRA, RBPJ, APPL1, PARP12, ACAD9, BAZ1A, PPM1D, TAF9, SP1, H2BC26, SKI, CCAR1, ACTN3, RPS6, PA2G4, INPP4B, IKZF4, IRF2BPL, GAPDH, MYLK2, LENG9, LAMTOR5, PLEC, SYNGAP1, GOLGB1,
ASH2L, SNRNP70, KMT2B, EIF3A, EFCAB6, EIF4G2, SPTAN1, ZBTB33, CGN, CUL1, SF3A2, CDK2AP1, GTF2B, RNF17, TUBGCP3, KIF4A, MXD4, MRPS9, COPG1, PGK1, MIDEAS, PSMD2, EPPK1, ASB2, HDLBP,
BCL11A, DDX5, HSPE1, PLRG1, RANGAP1, ZBTB7C, SMAD4, HDIP1, H2AB1, GOLGA3, S100A10, TAB2, ANXA2, HNRNPUL2, LIN52, ANKFY1, CTSD, H2BC13, HIF1A, HLTF, EPAS1, FKBP1A, RPS18, PNN, PRPF31,
GEMIN4, SKIL, RBM17, CDC23, HMG20A, MXD3, WDR1, AURKB, NKX3-2, LIN9, EXOC2, TRIP13, FHOD1, ID2, PANX3, RPS26, H2AC20, PDIA3, NCOR2, ZBTB2, ESYT1, MRPL44, RPS19, GATAD2B, EBF1,
EPB41L3, PRKAR2A, LAS1L, NAT10, ZNHIT6, RPS11, MDN1, E2F4, SAP130, SUMO1, MYO1C, DDX17, MCM5, VPS33A, GLI1, SNW1, EDC4, DNTTIP1, RUNX1, EPS8L2, RAN, RMDN3, BHLHE40, YWHAB, MBD2,
GSN, MED1, SRP54, ATP2A2, TMOD3, ESD, ZNF512B, IFIT3, GNL3, PRCC, ING1, SMARCD1, IKZF3, NIF3L1, UBE2N, GSDME, CDC73, NR2E3, RAVER1, NRIP1, STAT3, TRIM25, MAF, MEN1, FAF1,
PABPC3, NBPF8, LMNA, RPL36, PRDX3, RFC4, DNAH9, VBP1, TRIM24, HNRNPH1, KATNAL2, MYL12A, RPL17, SRP72, BCLAF1, LRRC59, KLF10, CHERP, KLF9, TADA2A, SEC24C, DCTN2, TCOF1, BZW1, HSP90B1,
DDX20, PSMA5, IDI2, PPARGC1A, SMARCA5, MPP2, RFC5, HCFC1, SF3A1, ACTN4, MYH9, TMPO, ANXA7, PABPC5, LARP1, RELB, CTNND1, BLM, RUVBL1, LRRC1, CDYL, ACAD11, RPL29, MIER3, ALDOC,
NFX1, IPO9, SRRM2, SMAD3, TANC2, DOCK8, HDAC9, KRT10, OGA, MTA1, SMARCC2, PSMC1, EEF1A2, H2BC3, NME2, KRT77, CDC16, THRB, ETFA, SAP30L, EIF4G3, GTF3C5, NKRF, TPR, MED4,
TUBA1A, PARVA, PICALM, TUBA3C, PFN1, NSDHL, FLNA, HIP1R, LSM1, CPT1A, KRT19, SUGT1, RPL18A, UBN1, HNRNPA2B1, TFDP2, UBE2M, TLN1, CNN1, H2BC15, CKAP5, TNFRSF8, DNAJA1, DDX39A, UBC,
RBBP4, PDLIM7, SMARCA2, EIF3G, WDR62, PARK7, PRMT5, GNAS, PCDH9, UTP6, DAGLB, EPB41L5, TIMM44, ATG2A, SNRPA1, ZMYM3, SNRNP200, TNFAIP2, NELFB, BID, KPNA4, NUP205, CSNK2A1, TPI1, TNPO1,
ALDOA, MRPL45, AHCYL1, PARP1, RRBP1, IDH1, ENO1, IQGAP1, PML, TBP, GRK5, PHGDH, MED27, ZNF609, CCNB1, ZGPAT, CDKN2AIP, PRKRA, RAP2C, MTREX, SRSF5, CHD4, MED16, CAPG, CAPZA1,
PES1, BUB1B, PSMD3, SHROOM3, KYNU, PFKM, MORF4L1, SEH1L, EIF2AK3, EED, NACA, MARK2, POLD1, MAP2K7, BCL11B, TAF1, YLPM1, ARHGEF2, PROSER2, PTMA, NUMA1, PCK2, MCM2, H2AX, RNF32-DT,
CTNNB1, SRSF7, DYNC1LI1, PPP2R1A, EHD4, EHD1, TFCP2, TOM1L2, MVP, PSMB2, ARID4A, TBL1X, CTPS1, FLNC, PSMD6, GMPS, KNL1, RBM47, LPCAT1, MRPS22, KPNA2, FANCI, LONP1, SRSF2, RPS4Y1,
SMARCE1, DDX19A, SRSF4, ADH5, DSP, MED12, THRAP3, ARFIP1, COPB1, MELK, BRMS1L, RBP1, ZNF516, RNF168, IMPDH2, HSPA12A, SMARCAD1, LRCH4, SF3B3, ARPC2, KPNA1, RUNX1T1, CPSF3, CCDC106, DIAPH1,
MYO3B, SF3B2, HCFC2, PRXL2A, MECP2, ASNS, MED24, H2BC5, KLF1, ACTB, TSNAX, H2BC11, KIFC1, SERBP1, CTNNA1, DDX41, SATB1, PDIA4, CSMD1, YEATS4, SYMPK, XRCC5, MRPS27, DHX15, PSTPIP2,
CDC27, GULP1, HSPD1, GSE1, ARNT2, H2AC19, ATIC, DNAJA2, HUWE1, H3C15, TRIB3, DMAP1, MED23, WDR33, EEF2, SENP7, MRPS21, HIC2, PWP2, PFKP, EFTUD2, ACTR2, BUB1, GTPBP1, RBM45,
RCOR2, DNM1L, MYBL1, AKAP9, SNRPE, SMARCC1, SYNE1, RALY, MSH3, TUBB, BAZ1B, EXOC5, SMC1A, SNRPD1, NCOR1, REL, PRDX4, USO1, CCT3, ERAL1, HDAC3, CDK9, TCF3, H2BC14, PREPL,
SNRPA, ULK1, PKM, NCBP1, OTUB1, GATAD1, GFAP, MYBL2, ARHGEF1, LAD1, SREK1, MYL11, CCT4, EIF4A3, KMT2A, KRT18, DTYMK, ORC2, PSMD12, MED14
